Organism: Rattus norvegicus
Source: Alliance of Genome Resources disease annotations
Evidence codes: IEA electronic annotation

Associated genes (4):
- Fgd1 (FYVE, RhoGEF and PH domain containing 1): implicated via orthology, IEA based on FGD1 (Hsa), exc-5 (Cel)
- Fgd2 (FYVE, RhoGEF and PH domain containing 2): implicated via orthology, IEA based on exc-5 (Cel)
- Fgd3 (FYVE, RhoGEF and PH domain containing 3): implicated via orthology, IEA based on exc-5 (Cel)
- Fgd4 (FYVE, RhoGEF and PH domain containing 4): implicated via orthology, IEA based on exc-5 (Cel)

Disease: X-linked Aarskog syndrome
A syndromic X-linked intellectual disability affects a person's height, muscles, skeleton, genitals, and appearance of the face.
Identifier: DOID:6683
Synonyms: Greig's syndrome
Parent terms: is a syndromic X-linked intellectual disability; is a X-linked recessive disease; is a Aarskog syndrome
